Gene list: Dengue virus 2 anchored capsid protein C (gene: flavivirus polyprotein)
Species: Homo sapiens
Database: Enrichr library Virus-Host PPI P-HIPSTer 2020
Set type: human proteins that interact, or are predicted to interact, with a virus or viral protein
Resource: http://phipster.org/

Genes (23):
CTNNB1 CUL1 YWHAB SNX6 CD209 YWHAZ STAT1 YWHAQ VARS1 YWHAG CUL3 EP300 MSN APP YWHAE YWHAH HSPA4 BAG3 ESR1 PSMD1 PIK3R1 STAT3 SFN
